Organism: Rattus norvegicus
Source: Gene Ontology annotations
Aspect: biological process
Evidence codes: IEP expression pattern; ISO sequence orthology; ISS sequence or structural similarity

Genes annotated directly (7):
- Cited1 (Cbp/p300 interacting transactivator with ED-rich tail 1): involved in, ISS; ISO
- Ggcx (gamma-glutamyl carboxylase): involved in, IEP PMID:6688809
- Gnas (GNAS complex locus): involved in, ISO
- Itga2 (integrin subunit alpha 2): involved in, IEP PMID:11746505
- Pth: involved in, IEP PMID:9639577
- Slc34a1 (solute carrier family 34 member 1): involved in, IEP PMID:20526720
- Top2a (DNA topoisomerase II alpha): involved in, IEP PMID:10709994

Further genes annotated to more specific terms (20):
Ltbp1, Gja1, Wnt10b, Hdac6, Mef2c, Sp7, Sost, Col2a1, Il18, Runx2, Adamts1, Ptprv, Fos, Hdac3, Kat2b, Csf1, Prkaca, Phex, Fgf23, Hdac4

GO term: response to parathyroid hormone
Any process that results in a change in state or activity of a cell or an organism (in terms of movement, secretion, enzyme production, gene expression, etc.) as a result of a parathyroid hormone stimulus.
Identifier: GO:0071107
Synonyms: response to parathyroid hormone stimulus
Parent terms: is a response to hormone
Child terms with annotated genes: cellular response to parathyroid hormone stimulus (21)
